Organism: Homo sapiens
Source: Enrichr library Rummagene signatures
Set type: gene sets mined from supplementary tables of open-access papers
Resource: https://rummagene.com/

Labelled up (1648):
NCAPD3, POLE3, PUM3, MCAT, SDAD1, HMGCS1, BCL2L12, NSMCE1, AZIN1, NUDT19, LYAR, DEPDC1, GEMIN4, AFDN, PPA1, GBP3, EIF1AY, DHX9, NXT1, PALB2, MASTL, ASCC3, RNF213, POLR2D, GPHN,
NGDN, HNRNPD, RFC4, SPC25, ZNG1F, LIMA1, FARSB, CASP2, CUL1, PHLDA1, TSLIG3A, LIN52, GZMH, COQ4, CDKN3, SEC61A1, CHD4, MIF, ARSB, ECT2, RGS16, CENPH, COLGALT1, CD80, PPTC7,
OXCT1, SNRPA1, MRPL18, APOO, APLP2, PPP1CC, DPP3, GJB2, CHAC2, ANP32E, ADAM19, CYB5B, DCLRE1B, CCDC43, RFWD3, NOP14, SF3B4, PSAT1, CD200, GINS3, SHC4, JMJD8, NEDD4, BUD13, CTPS1,
BIRC5, MDFIC, SLC19A2, MICAL3, MLST8, MTBP, PFDN6, SAE1, BNIP1, GFPT1, RBM17, OSBPL11, KSR1, PSMC4, EIF5A2, CDKN1A, SLC38A5, PLXNA1, PHEX, PSMD7, SERF1A, E2F7, NUP153, HYCC1, SLC35A4,
PDIA6, EBP, SORD, MORF4L2, MAPK6, RGS1, RAB11FIP1, HEG1, CALU, PDSS1, IER3, PSMD12, OGFOD1, E2F6, AHCTF1, DDX18, SLC19A1, SRSF2, IRAK1, JUND, NBN, IRF8, CCT3, IFNG, JAK3,
RPN2, POLR3F, PBK, ACSL4, SRSF7, ATXN10, PSME2, IL18RAP, CLSPN, GBE1, CPAP, FOXP3, STRAP, CENPF, KIF14, CDIN1, MRPL22, ORC6, NUSAP1, BATF, EIF3I, RPS26P11, GOT2, CENPL, POP4,
LETM1, SCD, NF2, CEP295, MYBL1, FASLG, ADRM1, CENPB, CDC45, STX11, GZMB, FURIN, GNL3, HIGD1A, NUDCD1, MRPL13, EGR2, PTP4A1, MUC1, NUDC, ENOPH1, PSMB1, E2F8, PARPBP, PTPN11,
FARSA, ACTR3, SGO2, SNRNP40, EIF1AX, DCLRE1A, PSMD6, EIF4A3, NPM3, PDS5A, EIF4EBP1, DOLPP1, SHQ1, OLA1, DARS1, KAT2B, CANX, KLC2, PDP2, P4HA1, GLA, IL21R, NOP2, PSG1, POC1A,
MAPRE1, CYFIP1, CEP55, SRRT, IPPK, CIP2A, CCDC150, HDAC7, NPTN, SNAPC4, PHF5A, RBX1, CHCHD3, MYBL2, MELK, HSPD1, SPRY1, FAM86B1, CPSF3, RIF1, ATP5MC1, ATN1, BCL3, GCH1, PPIA,
RTTN, SLC36A4, CTSC, HSP90B2P, NETO2, MTPAP, ESCO2, EIF5B, GTF2F2, ELL2, ZNRD2, MRPL17, KPNA2, PKMYT1, IREB2, IL22, MED1, IL17F, HNRNPF, NR2C2AP, SASS6, ISOC2, SETMAR, POLE2, LPGAT1,
MKI67, NFKB1, SLC35F2, FUS, LMNB2, CHID1, MTFP1, BRIP1, PPRC1, GNL2, KIF20B, EIF2S2, ASPM, PMM2, CDC5L, RAD51AP1, NUP85, NLE1, SLC7A5, LRRCC1, KNSTRN, IL1R2, AUH, HPRT1, EXOSC9,
ABCE1, CDCA5, STT3A, DGCR8, POLR1G, DKC1, SH2D2A, PITPNA, FLT3LG, NUP188, HAUS8, GLMN, PRCC, NEDD9, GMEB1, KDM1A, SMC5, MDH2, CCR1, IFIH1, H2AZ1, PRR11, GJC1, BANF1, MGME1,
ETS2, CTNNAL1, CAPZA2, HSPA8, HMGA1, RAN, DTL, HILPDA, PSMC3IP, SKP2, PSMC3, HROB, EDARADD, H3C15, SOCS1, PROSER1, BCAP29, NUP155, SSBP4, DTYMK, LAS1L, DDIAS, PSMD11, API5, RPA2,
AP1B1, NDUFS8, NCAPG2, GSR, ADGRA3, DNAJA1, FANCA, HLTF, E2F4, KRR1, UTP25, SACK1D, PAXIP1, PRMT5, MICA, GMNN, PSMD13, SETSIP, APEX1, CHSY1, SPATS2L, GNG8, SFXN4, MRPS7, GUCD1,
ARF6, CD274, RUMY4, HBEGF, COPG2, BYSL, GGH, RUNX3, PRC1, POP7, SLC71A1, POLR1C, CBFB, OTUD6B, HNRNPA1, RNF121, PHF6, PTGIS, MRPS34, CSE1L, NASP, SMARCAD1, SLC25A22, MCM10, PRELID1,
CRELD2, FAM120A, ABTB2, BCCIP, BORA, PMAIP1, RNGTT, CHAF1B, AHR, PNPO, PYCR1, MRPL57, GORASP2, SRP72, NRM, EMC8, AURKA, SLC25A5, RBBP7, POLDIP2, DHX35, GGCT, NABP2, AARS1, RPL21,
MRPS11, FLOT1, CLTC, FLT1, LMNB1, NHEJ1, HTATSF1, PFAS, MB21D2, CCL20, RBM3, HASPIN, PAQR4, PSMA6, PGM1, RPL7L1, NONO, NACC1, BPGM, EED, PRDX4, PAK1, BIRC3, BAG2, GTF3C6,
EZH2, FANCI, MTF2, NFKBIZ, BCAS2, KIF11, HNRNPA1L3, SLIRP, HSPA14, PDCD5, BCL9, TEDC2, NUDT21, POLQ, MRM2, CCNA2, ENTPD7, PPP1R8, PHGDH, DNM1L, MRPL12, PTRH2, NOL7, SEC61B, MRPS15,
KNTC1, SNAPC1, MAPK1IP1L, CHRNA5, RFC3, NAP1L1, AAGAB, NDC1, SLC25A33, CCL3, CEBPG, IDH3A, IMMT, HAUS7, CD320, ANAPC1, RPS2, SELENOT, MCM3, FXN, RAB19, SLC20A1, NUF2, ZNG1E, CCNE1,
CDCA7, PTGES3L-AARSD1, MTMR4, STAT3, GABPB1, COQ7, MRPS12, NUP35, MRM3, NOL6, ILF2, CEP85, IL4I1, PLK1, IPO4, ANKRD13B, DHCR7, G3BP2, HNRNPA0, PSMB5, RPP14, RCN1, ICAM1, MIS18A, CDK2,
PARL, GOT1, OXSR1, NIBAN2, LLPH, EXOC6, LACC1, PRKDC, ISG20L2, OSM, KIF23, ENO1, IL3RA, DMXL2, CHD1L, SLC25A39, FH, DNAJC11, NOC4L, RPL32, ABCC4, SREBF1, MTHFD1, RPIA, G3BP1,
NFIX, PES1, DNAJC9, MRPL42, DAZAP1, EME1, CLUH, FANCC, SMC3, AHSA1, SLC2A1, NOCT, MAGT1, RPF2, LDLR, CRY1, CHEK1, NUP93, CS, PDS5B, HNRNPR, POMP, RAD51, STX3, SOCS3,
CCND2, DDX56, MRPL11, RAB10, RPL23, IL21, TEDC1, CCL3L1, SMU1, SLC35A2, AK4, PGRMC1, PPIL1, CD151, PRDX1, FHOD1, COL6A3, MRPL32, EI24, ITPRIPL1, DDX52, PPIF, PC, ABCF2-H2BK1, PNO1,
HEATR6, MCM4, GMPS, SNX4, MRTO4, SLC27A4, G0S2, CEACAM5, PBRM1, AKAP1, PPP4R1, IDE, LRRC59, RAB22A, MRPS35, CCL18, EIF3B, MRPS23, SRSF10, FANCM, NDUFS6, KIF3A, LIN9, CDK4, RBPJ,
CIT, SURF4, PSG7, LSG1, ATP5MC3, PSMB2, REXO2, ECPAS, SOD1, RIC8A, SFXN2, INCENP, NEDD1, CHCHD2P9, MYO1C, LACTB, SETBP1, PSG6, HUWE1, EEF1B2, CHCHD2, PSMA5, IRF4, RBL1, STT3B,
RPS27A, MYO1D, FAM86B2, DAG1, FNDC3B, PATL1, SHMT2, LIN54, DLAT, BRI3BP, AHCY, MRPL37, REXO1, HAUS6, AKR1A1, PKM, HMMR, ARPP19, GCN1, DNAJC21, MSH6, ELOVL6, SRSF1, MRPL3, DYNC1LI1,
CCT2, BCL2A1, RUMY3, SLC9B2, EXOSC10, CD109, NUCLEOLIN, SLC25A32, DDB1, CEACAM7, NAA25, ARL8B, NCLN, HK2, CRTAM, CLPB, GPN3, SUV39H1, ARHGAP11A, GINS2, NEK2, KIF2A, NQO1, EFTUD2, DBI,
IPO7, ACOT7, PIM3, SMCO4, ATF5, BRIX1, RPL7A, PIGX, STARD4, OTUD4, ALCAM, ODC1, BHLHE40, SLC25A44, NUDT8, NSUN2, SIAH2, DPYSL2, RABGGTB, HMGB3, KNL1, MRPL14, MNAT1, EIF3A, EXOSC8,
RFC2, IPO9, MFAP1, RUMY1, HSPA9, CXCL10, BCAP31, POGK, B3GALT6, MRPS17, MAL, FAF1, SNU13, ANP32B, NOLC1, CD83, CCT4, ENDOD1, SMC2, ING2, NAA50, PNPT1, NFIC, CENPM, PPAT,
ATAD3A, NUP205, SLC37A3, ATP6V0A2, MTX1, NOB1, ARID3B, ABI3, DNAAF5, SENP1, IKZF4, SACS, EXOSC5, ADO, GTSE1, RRP1, FANCG, BARD1, RNF145, SKA3, EFNB1, E2F2, SEH1L, BMS1, CLIC4,
HSD17B10, FBXO5, LAPTM4B, CHUK, RNF157, CCT5, HSPA4, CRIM1, MRPS16, ST7, FUT8, ARPC5L, ESPL1, ACAT2, MTREX, DUSP6, GPAT2, RALB, RRP9, ATP5MF, CMC2, FASN, SDHAF3, NUBP1, SLC12A2,
POLA1, PSMB7, L2HGDH, RYBP, HEATR1, IL1R1, ARCN1, EIF4G3, POLR2H, INO80, FANCB, PM20D2, POLR1E, ADAM15, LTB, HCFC1, HNRNPA1L2, PXMP2, F5, PTPN6, JAKMIP1, PTPN7, MAP2K3, MCM6, EXOSC2,
POC1B, SQOR, MYO19, AIMP2, GNE, CSF2, PSMD2, MAP3K8, NUS1, H2AC4, H3C13, MCMBP, CCT8, CCL4L1, FEN1, EIF3CL, RNF144A, CCL4, RRP36, LSM4, ATP2A2, EXO1, RPN1, HJURP, EOGT,
SLBP, MLH1, NUTF2, RAD51C, BLM, MBD2, ADCY1, NUP107, CDK7, PRPF19, GSTCD, EEF2KMT, B3GLCT, PSG4, FTSJ1, SIGMAR1, CAB39, RANGRF, SERF1B, ICMT, SNX5, PFDN2, CD55, KCNK5, ENY2,
DTX3L, CCDC86, RBBP9, SUPT16H, LMNA, SEC13, CDC25A, SRF, ERAL1, SLC25A10, BATF3, BMAL2, GRWD1, GSK3A, NELFCD, PSMA4, DCAF4, RRS1, EMC4, RPS7, AURKB, CD40LG, CCL22, POLE, AFAP1,
DIAPH3, CAND1, RELB, HNRNPDL, PDIA5, DNAJB11, LIG1, RASGRP3, ORC1, IARS1, MPHOSPH6, LRRC40, PSME3, HIC1, BRCA1, SLC7A1, PPM1G, RPUSD1, ACTL6A, DDX49, NDC80, LDHA, INIP, RPL22L1, SMARCA4,
DCPS, OIP5, SCFD2, HMGXB4, FOXM1, KHSRP, APEX2, GTF2H3, CEP152, MCUR1, SERBP1, CGAS, PKD2, SMC1A, FOXRED2, HOMER2, SPDL1, NRAS, CAV1, MTMR2, PDCD2L, LSM3, STAG1, PPME1, ARFGAP3,
RAD1, DNMT1, PRIM2, PTBP1, DNAJC7, SUZ12, HSPBP1, ACVR1B, CMTM6, ETF1, RAD21, MCM2, BCL2L11, NOC3L, NAA15, SUPV3L1, AIFM1, LIF, CENPU, SEC11C, GOLT1B, GPN1, KIF4A, BPNT2, SCCPDH,
RRBP1, SF3A3, AAR2, CFAP20, SNRPF, RTCB, SLC29A1, DDX31, ARPC1A, AGPS, LMAN1, RCAN2, SHCBP1, RNASEH2A, RFC5, SCMH1, RRM2, HAUS2, LRPPRC, KDELR2, SQLE, CSF2RB, HSP90AA4P, ILF3, GSTP1,
EBNA1BP2, EMC6, CREM, CCT7, STMN1, ATP13A3, DNAJC2, KPNB1, COPS3, ITPK1, SRPK1, NFIL3, DIMT1, PSMD3, RRP15, NHS, SOCS2, POMGNT1, PLOD1, GCLM, IL17RB, E2F1, PCNA, PRPF4, SMARCB1,
ISOC1, PNP, LRCH1, HAT1, NSUN4, ALG3, CYP51A1, DHX37, PER2, MFN2, FRMD4B, RANBP1, PSMG3, MTHFD2, RTRAF, DHRS7B, FAR1, RSL1D1, ALG1L2, DUSP5, DONSON, FTSJ3, IMPA2, INTS2, POMK,
HCCS, EPOP, POFUT1, NDUFA6, GZMA, RAVER1, PGD, IPO5, SRPRB, SLC1A5, FIGNL1, IL18R1, LRRFIP1, MAST2, ARMC1, CYC1, CEP97, EPAS1, NAF1, CYCS, IER3IP1, LRR1, NCOA5, NDUFAF8, DOCK7,
EZR, MSMO1, NIFK, IFRD2, CLN6, SMYD5, CAD, EIF2A, CDK1, PAICS, GNPNAT1, FASTKD2, SLC39A6, PUS7, SPTY2D1, SRP19, MOSPD1, PCGF5, NR4A3, BRCA2, PGP, HRH2, DCUN1D5, ELAC2, STOML2,
ACAA2, PTMA, RDH10, ARL13B, SNX10, CEACAM6, STIL, NFE2L3, NUDT15, GINS4, SFXN1, CDT1, AARSD1, DEK, NT5DC2, DUSP12, RFLNB, NIPA2, FBXO6, NUP58, PSMA3, ATP5PB, PWP2, DHX15, DIXDC1,
ERH, SAAL1, HNRNPM, AGPAT5, DDX47, DBR1, PRICKLE4, NFKBIA, KCNQ5, RRAS2, IMPDH2, MRPL27, LTA, AK2, ALG1, COQ9, SPEN, COQ2, HNRNPH2, GSPT1, MRPL48, ATAD3C, B4GALT2, PSMG1, RCC1,
MFSD2A, CISD3, BLVRA, GINS1, PHPT1, MAD2L2, PBDC1, GART, CCND3, NSMF, RPL6, EXOC5, LARS2, MRPL58, ATAD2, NDUFAF4, DSN1, EMC1, CCL4L2, RIOX2, GLDC, KIF15, ERI2, POLR3G, ELAVL1,
IVNS1ABP, POLA2, KIF24, G6PD, GNG2, MLEC, RIOK2, MCM5, SDF2L1, RPLP0P6, NHP2, MCOLN2, SGTA, RRM1, ETFA, EIF2S1, NUP133, GPAA1, SELENOI, CTTN, PRPS2, PRMT3, SIVA1, SLC39A8, COQ3,
SMAP2, SET, SNRPB2, DOT1L, SLC43A3, NUP160, NCR3, CENPO, PFN1, SH2B3, CCNB1, KIF20A, SF3B3, CHAF1A, NCAPH, ACSL3, CENPP, MAGOHB, NUP88, HAUS5, MRPL47, SUMO3, FANCL, SNX11, SPAG1,
RAB8A, CDCA8, GPAM, POLD2, EIF2B3, SEC24D, KNOP1, MEA1, RNF2, STIP1, CDC7, SPIRE1, LYRM4, DPP4, DMC1, LHFPL6, CPD, LANCL2, MAK16, SMG9, ARHGAP31, PAK1IP1, MRPS28, RNF19B, RTN4,
MRPL24, ATAD3B, ASF1B, PSMD8, GPATCH4, RUVBL2, ATP1B3, SLC9A7, NADK2, CKS2, NOP56, ALDH18A1, SEC24A, SNRPA, DSCC1, APIP, NOPCHAP1, MYOF, POLR3D, RNPS1, PSMB3, HAPLN3, RPL37, PIGU, NCBP1,
SMIM13, PPP4R2, OAT, BZW1, PSMD14, PSG9, SLC71A2, SRD5A3, ACER3, NOL10, BCL2L1, PRDX3, ATP5F1B, NDUFA2, SEPHS1, CEBPZ, MTFR2, PTGES3, SOCS4, GFM1, RRP12, H3C14, SAMD10, NSFL1C, MED24,
CENPW, SPPL2A, RPL13A, SAV1, NDUFAB1, PRKCD, NAT10, CEACAM1, SNRPD1, NDUFB6, LARP4, COX5A, BUB1, SKA2, ME2, IPO11, DCTPP1, BAZ1B, CDC123, GRPEL1, GNA15, RBM28, LARP1, MMS22L, MORC4,
RFC1, RAP1A, CEP83, CISD2, NARS1, DESI2, UTP4, GMDS, HSPA13, RIOK1, CHRAC1, RAD23A, NOP58, ROMO1, SCLY, BOP1, ERLIN1, DCAF4L1, PRPF38A, IL9, NIP7, TLCD3A, DNAJC10, DHRS3, SUV39H2,
METAP2, PSPH, PTP4A3, PSMB6, DBF4, CTNS, SLC39A14, AVEN, PGAM5, HPSE, PINX1, ABCF2, CINP, PITPNB, MSH5, RUSC1, MMAB, HDGFL3, MRPL4, DYNLL2, MTAP, KIFC1, EMP1, SPTSSA, HNRNPAB,
METTL26, CENPV, DDX10, POLR2K, H2BC13, CCDC85B, SRSF4, HSP90B1, PCLAF, CORO1C, KARS1, RAB11A, DLGAP5, NOP16, HSPA5, BCOR, PIGA, ADAM9, NUFIP1, MYO1B, RMDN3, AP3D1, ESF1, PRPF40A, ALYREF,
GALNT1, RAD54L, IL23R, PGK1, NAE1, LTV1, BCAT1, HEATR3, RARS1, PPFIBP1, GNAI3, NOTCH1, SRM, PHLPP1, COPRS, PLAGL2, RPP30, PRMT1, PLAA, NR4A2, GBP2, BOLA3, AMD1, ENSA, PRIM1,
PPP2R1B, EPB41L2, CENPE, POLR2C, CNP, CCNE2, H1-5, GBP1, EIF3C, POLR3H, DPH3, RBBP8, LIG3, HMGCR, PCGF6, EIF3J, BTBD1, PANX1, ALAS1, EIF6, HNRNPU, NAPG, KPNA6, PSMC1, CDCA7L,
CMSS1, KIF2C, CYP1B1, BUB1B, DHODH, MAPKAPK3, RPP40, DESI1, LYPLA1, DNA2, MRPL54, NSDHL, HPGD, CCNF, CIAPIN1, JUNB, B4GALT5, MYBBP1A, MICB, AFG3L2, RAC1, NT5DC3, ATAD5, AATF, SINHCAF,
POLR1A, CDCA4, DDX39A, GPR180, SPAG5, ACLY, POLR3B, MRPL15, AP3M2, ACACA, DPH3P1, ZNG1B, ICOS, POLR3K, HELLS, NINJ1, SSRP1, MPDU1, CSTF2, CSF1, EARS2, SNRPB, CARM1, INTS7, ANKRD33B,
RNH1, KIF18A, SLC31A1, FAM89A, PHB2, SRP68, SLC35B4, SNX9, ARL6IP5, PSG3, DHX33, DIS3, ME1, ZNG1C, CNOT9, PHB1, SLC16A1, NFKBIB, ATIC, PEA15, RANGAP1, NCS1, AGK, CDCA2, DNPEP,
MCM7, GEN1, IMP4, HYOU1, PLK4, AK4P3, FANCD2, HSPH1, SCARB1, BEND3, AGFG1, RPLP0, CDC20, DARS2, PLPP1, CTNNA1, GPI, CCDC6, ARID5A, JARID2, PTGFRN, CCDC124, MYH10, CCP110, IMPDH1,
PSMA1, SH3BP2, LGALSL, SEC23B, DLD, FGF2, DNTTIP2, CKAP2L, AUNIP, MDM2, CKS1B, CDC6, CD70, FBL, ZNG1A, RCC2, NOM1, H1-1, ERI1, AEN, ANKRD40, NCAPG, MAD2L1, POP1, DHCR24,
MAT2A, CKAP5, KLHL18, H2AC8, KIF4B, PIGW, AP4E1, HIVEP3, RPL23A, ARHGDIA, DUSP23, RUMY2, FAR2, MRPL36, CDYL2, CHKA, SGO1, HMBS, PSTPIP2, PWP1, PSMA7, PSMD1, THAP12, SFR1, PSG8,
SLC25A19, ANLN, SRR, ODF2, CAPRIN1, SELENOH, POGLUT3, MRPS10, PIM1, RAVER2, EIF4G1, GUF1, BUD31, FKBP4, HACD3, GPR65, RAD18, RPS26, METTL1, MSH2, MPZL1, CCL3L3, SNRPD3, NUCKS1, LSM12,
PARK7, PTGER2, CPSF2, DPH2, CCDC47, MIOS, IQCB1, PSMA2, LRP8, HSP90AA1, MCM8, NME1, ALDH1B1, NOL11, RDX, CENPN, MANF, DCAF4L2, SLC5A6, PLCB3, PRELID3B, SKA1, SND1, MAP4, POLR2E,
NLN, ACTN4, SNRPC, MACROH2A1, SNRNP25, MTCH2, CSNK2B, KCTD5, SMARCC1, ABCF1, C1QBP, STARD7, PSMC2, REL, QTRT2, CBX6, ILDR2, POLR2I, CASP3, GTF2A2, CALR, MTHFD1L, PDCD11

Set: PMC5464771-elife-23190-fig1.xlsx-Venn Analysis - Up-regulated-1728 Common Elements In 6 4 kPa And 100 kPa
Study: PMC5464771
